hsa-miR-4715-3p
Homo sapiens, Harmonizome dataset TargetScan Predicted Nonconserved microRNA Targets

Link: http://www.targetscan.org/cgi-bin/targetscan/vert_70/targetscan.cgi?mirg=hsa-miR-4715-3p
Set type: microRNA
Association: target gene-microRNA associations predicted using nonconserved miRNA seed sequences
Measurement: association by computational motif search

Genes (448):
SMIM10, GPR45, VSIG10L, TMEM14EP, PLEKHA1, SRSF8, NEMP2, HOXD13, PAK5, SLC22A17, DNAJA2, KLK10, MAP4K4, CFAP57, ACTR3C, NPTN, HMGCS1, RGL2, CNPY2, CASP8, ANKLE2, PECR, SLC25A41, ARHGAP27, ZBTB35,
SIKE1, CD300A, ZNHIT3, CD320, ITGA11, ELL3, LGSN, CALHM5, CASP14, GALNT7, PTPN3, HSFY1, TRMT10A, HSFY2, EID2B, RPRD1A, ABCB9, ZNF764, KDM5A, BTN1A1, WWOX, ATF3, RNF43, ALDH4A1, KREMEN1,
YAP1, HAUS3, RAB6B, SART1, WEE2, GPR158, ZNF750, ANG, XK, SNF8, PLEKHA8, ATP1A2, VSNL1, TRIP13, EPO, CEBPE, ZNF816, LPAR5, DISC1, GFOD2, CPT1B, PGAP3, MACC1, TCAIM, PPP1R3B,
CD93, SENP1, IFRD2, UBOX5, ECHDC3, CLCF1, KIF26B, FBLN7, PTPRO, KCTD20, WDR19, NEURL4, TAPT1, IFT38, C11orf52, TPCN1, GPR20, MMP17, TNNI1, ADD2, GPR15LG, BTBD17, FIMP1, GALNT6, METTL16,
STX2, ZMAT4, ZNF865, ARMCX3, TAB1, IL15, ACAN, ADAMTSL4, CCND1, CD164, ODR4, UBQLN4, PLAA, OR12D3, TMEM70, FAM114A1, SLC38A4, ACOXL, C15orf32, E2F3, BCR, NODAL, TSPAN17, LRCH1, WNT10A,
RNF224, MXD1, SPIN3, SETD1B, CDCP1, ARHGEF33, SZT2, RPL36A, JUN, H2BC21, FGD1, ENPEP, EDA2R, CDC7, RSU1, CDC6, POU2F3, LYPLA2, XKR6, BMP1, IFIT2, DOK2, SFMBT2, HRH1, SMAD4,
HPS1, RNF169, TIMP3, ENG, ZRANB1, USP14, ZIC3, FAM204A, SGSH, PIKFYVE, ZNF619, CENPK, CYTH2, PLVAP, MAL2, C4orf17, AHNAK, BSND, PCSK5, IRF2BPL, ZNF674, ZSCAN30, AFG1L, YPEL2, SLC6A2,
PDPK1, CLDN23, QRICH2, FNDC10, AARSD1, GSDMD, GLCE, BSN, C3orf80, SCN5A, OAF, ZNF213, ACTC1, ATP2B4, ZNF705D, NIPAL4, IL16, DUSP8, GYG2, FAT3, GABRG2, DCBLD2, TM2D2, ADCYAP1, LIPE,
RAB34, TOM1L1, ZG16, ANKS1B, PRMT2, MDM4, BMPER, NOP10, C1GALT1C1, TMEM214, ADCY9, GM2A, LGI2, FADS6, SERPINB6, TMEM184C, C8orf34, AASS, GLUD2, CYTIP, SFTPB, BIVM-ERCC5, AKAP19, CDIP1, ARPIN,
LNPK, GLIPR2, LNX2, RAB27A, TNFAIP8, SLC19A3, SNX20, DNPEP, ERCC5, CYP7B1, DLG3, STN1, TIMM13, FBXL4, GNG7, CHST11, ZNF263, SENP7, ATAD3C, ZNF705A, GCLC, STK39, PIAS3, DSEL, DGAT2,
VHL, REEP5, PDE1A, ZCCHC4, RGS19, OR7D2, DBX2, TRIM37, TES, SWT1, KCNA5, ADAM33, APOBEC3D, TAFA4, MPST, RAPGEF1, ETFBKMT, CD226, NEUROG2, METTL13, CLN8, TMEM139, LGR4, ARAP2, BEND2,
DIP2A, KIF18A, C22orf46P, TWNK, SWSAP1, IPCEF1, UNC80, ZBTB8B, P2RX7, AURKA, ZNF362, VSIG1, HEATR3, PHC2, PLCL2, CTLA4, ZNF587B, PPP2R2C, TMEM140, STAM, ABCC5, SMIM8, CFAP44, CDS1, RET,
ZNF483, CACYBP, ZNF485, NHS, DNAJC5G, UPRT, ZBTB3, CCDC25, ACAP2, RGMB, WDR33, TMEM144, TNIK, TUBGCP4, MED21, SANBR, OTOR, GAB2, CENPBD1P, ICAM1, RASGRF2, ACAD11, SLC7A2, FUNDC2, COX18,
ROR2, FHAD1, TMEM65, MCM8, PXMP4, TPP1, CTNNA2, FAM174B, CFAP90, NOS1, CASQ2, UBR2, CNTNAP5, IGSF9B, PLD6, PLCL1, C19orf12, SLC66A1, SF3A1, ANAPC16, PLEKHO2, PCDHA9, METTL2A, EIF3I, ANKRD45,
SACS, CPT2, LILRB1, LAMP2, PPP1R12B, GAB3, INSIG2, SPATA2, ZNF749, STMN1, MAGED4B, CSDC2, CHP1, SLC46A1, INSL5, KAT7, SOX6, CFAP61, FKBP9, MAGED4, SELP, CLIC2, ABTB2, CFAP206, PRR15,
NCKIPSD, MYT1, CLK2, TMPRSS6, HSD17B7, HMCES, KXD1, MRPL30, PATE2, CPEB3, ILDR1, OPA1, JMY, MAP3K9, ANK2, NKX2-2, CLLU1, NF2, SYNGR1, IQCH, CACNA1B, NEU3, TOMM70, AUNIP, GLUD1,
DDX51, TIMMDC1, PPP6R3, PRRG1, FNBP4, AIG1, GPRC5A, FANCD2, SELL, P3H4, ATF6, INIP, C22orf23, CCDC198, EIF5AL1, KCNJ5, BHLHE22, TANGO6, PLXDC1, ADA, ZFP41, PCDHB9, RAD23B, CUBN, ST6GAL1,
EFHC1, SLX4, DCLRE1C, ARL11, TRAF6, AP1S3, WNT11, STARD4, BBS9, THEM4, GALR1, KBTBD12, FAM89A, GTPBP2, EIF2AK4, MOCS1, ZNF440, KCNMA1, CDKN1A, PAK6-AS1, EPB41L4B, BHMT2, ADRA1D
